PMC8020666-pnas.2015855118.sd09.xlsx-LPS 24 Baboon DRSG higherRes-Ensemble Gene Id IRF6
Homo sapiens, Enrichr library Rummagene transcription factors

Study: PMC8020666
Set type: gene sets mined from supplementary tables of open-access papers
Resource: https://rummagene.com/

Genes (210):
CD180, PHKA1, PECR, JARID2, CBS, LGALS12, HIVEP3, ECHDC3, PLAT, ZNF316, NMNAT3, ZNF506, CCDC169, ANKRD10, TRAF3, TEP1, TPPP3, LIPA, ZFR2, ACSL3, AIRE, TMEM190, REM2, RNASE10, ANKS6,
LGR6, PEDS1-UBE2V1, POU2F2, IL12RB1, RACGAP1, PAXX, BMP1, KMT5C, DNAJB7, OVCH2, TBX18, SLC12A4, AKR1C4, HMGN5, CD300E, ZNF486, RGMA, CNR2, CPT1A, MGARP, RHPN1, LTBP2, TMEM176B, TNFRSF18, ARHGEF40,
RFTN2, AKR1C2, AFMID, HSBP1L1, SMAGP, LTBP1, RRP8, TSPAN4, TMED7, ZNF735, TUBA8, PTPRU, SFT2D1, BMP2, RAB33A, ZNF679, OSBPL1A, EPB41L4A, TTC22, USP46, DNASE2, FBLIM1, MICAL3, CCDC154, TNFRSF11A,
TAF5L, DRC10, HSF5, KIFC3, MFAP3L, LPL, TSHZ2, CIPC, NRIP3, TMEM237, ABCA6, PCSK5, DCAF12, GPHA2, BEST1, MPC1, AMDHD1, EGR2, CEMIP, MAP3K15, SUB1, PIN4, AKR1C1, MS4A7, CDK14,
LRP5, MUC19, TRANK1, NR4A1, RFC2, DCHS2, SHTN1, HAVCR2, CD36, AKR1C3, PCP4L1, WT1, DCK, MITF, CLEC12B, EYA2, CSF1, LSS, PLEKHH2, PDE5A, SPTA1, CITED2, SYNDIG1, PRCP, ATP8B4,
EPHA10, PLVAP, STC2, PHLDA1, EPHA3, ABCC5, MACIR, PRRG4, EIF4E3, ITIH1, TMPRSS11B, AK9, NREP, PPIF, SUSD1, EREG, TMED7-TICAM2, RAPH1, SHMT1, HR, GADD45G, PDE9A, MCM6, KDR, GTSE1,
AUH, CCDC80, INF2, PLEKHG5, ZNF722, PLCB1, RPIA, SDC1, CRTAM, DMPK, MT3, EFNB1, GNPTAB, KRT23, DCN, THBD, CKB, JADE1, CERS6, FGF11, RAVER2, CLEC9A, GADD45A, CDH20, SCN8A,
RNF43, KIAA0408, CYBB, PCBD1, WNT7B, ERRFI1, FAM234B, DCLK3, PLA2G15, NCAPG, TTC8, TMEM144, SPNS2, ABCA9, HMGCL, FLNB, GNGT2, SDSL, CNN3, CXCL14, PEAR1, IL11, FTH1, SPSB4, PPP1R13B,
COX18, NRP1, CD300LF, RAB3IP, LCAT, GEMIN4, TSPAN9, F13A1, DCBLD1, PEDS1
